Compound: PD134572
Species: Homo sapiens
Database: Probes & Drugs

Targets (6):
- CCNE1 (cyclin E1): cellular pActivity 6.37
- CDK2 (cyclin dependent kinase 2): cellular pActivity 6.37
- CYP2C9 (cytochrome P450 family 2 subfamily C member 9): biochemical pActivity 8.11
- MAPK10 (mitogen-activated protein kinase 10): cellular pActivity 6.1
- MAPK8 (mitogen-activated protein kinase 8): biochemical pActivity 7.54
- MAPK9 (mitogen-activated protein kinase 9): biochemical pActivity 6.96
